Organism: Xenopus laevis
Source: Alliance of Genome Resources disease annotations
Evidence codes: IEA electronic annotation

Associated genes (1):
- hfm1.L (HFM1, ATP-dependent DNA helicase homolog L homeolog): implicated via orthology, IEA based on HFM1 (Hsa)

Disease: primary ovarian insufficiency 9
A primary ovarian insufficiency that has material basis in compound heterozygous mutation in the HFM1 gene on chromosome 1p22.
Identifier: DOID:0080866
Synonyms: HFM1-RELATED CONDITION; POF9; premature ovarian failure 9
Parent terms: is a autosomal recessive disease; is a primary ovarian insufficiency
